regulation of extrinsic apoptotic signaling pathway
Macaca mulatta, Gene Ontology annotations

Any process that modulates the frequency, rate or extent of extrinsic apoptotic signaling pathway.

Identifier: GO:2001236
Synonyms: regulation of extrinsic apoptotic signalling pathway
Parent terms: is a regulation of apoptotic signaling pathway
Regulates: regulates extrinsic apoptotic signaling pathway
Child terms with annotated genes: regulation of extrinsic apoptotic signaling pathway via death domain receptors (30); negative regulation of extrinsic apoptotic signaling pathway (56); positive regulation of extrinsic apoptotic signaling pathway (37); regulation of extrinsic apoptotic signaling pathway in absence of ligand (16)
Aspect: biological process
Evidence codes: IEA electronic annotation

Genes annotated directly (2):
- DEPTOR (DEP domain containing MTOR interacting protein): involved in, IEA
- TRAF1 (TNF receptor associated factor 1): involved in, IEA

Further genes annotated to more specific terms (94):
- ACVR1 (activin A receptor type 1)
- AGT (angiotensinogen)
- AGTR2 (angiotensin II receptor type 2)
- AR (androgen receptor)
- ATF3 (activating transcription factor 3)
- BCL10 (BCL10 immune signaling adaptor)
- BCL2L14 (BCL2 like 14)
- BID (BH3 interacting domain death agonist)
- BIRC6 (baculoviral IAP repeat containing 6)
- BMP4 (bone morphogenetic protein 4)
- BRCA1 (BRCA1 DNA repair associated)
- CASP8 (caspase 8)
- CD40LG (CD40 ligand)
- CFLAR (CASP8 and FADD like apoptosis regulator)
- CSF2 (colony stimulating factor 2)
- CYLD (CYLD lysine 63 deubiquitinase)
- DDX3X (DEAD-box helicase 3 X-linked)
- DEDD2 (death effector domain containing 2)
- FADD (Fas associated via death domain)
- FAIM (Fas apoptotic inhibitory molecule)
- FAIM2 (Fas apoptotic inhibitory molecule 2)
- FASLG (Fas ligand)
- FEM1B (fem-1 homolog B)
- FGA (fibrinogen alpha chain)
- FGB (fibrinogen beta chain)
- FGG (fibrinogen gamma chain)
- G0S2 (G0/G1 switch 2)
- GATA1 (GATA binding protein 1)
- GPER1 (G protein-coupled estrogen receptor 1)
- GPX1 (glutathione peroxidase 1)
- GSK3B (glycogen synthase kinase 3 beta)
- GSTP1 (glutathione S-transferase pi 1)
- HMOX1 (heme oxygenase 1)
- HTRA2 (HtrA serine peptidase 2)
- HTT (huntingtin)
- ICAM1 (intercellular adhesion molecule 1)
- IFI6 (interferon alpha inducible protein 6)
- IGF1 (insulin like growth factor 1)
- IL1B (interleukin 1 beta)
- INHBA (inhibin subunit beta A)
- ITGA6 (integrin subunit alpha 6)
- ITGAV (integrin subunit alpha V)
- ITM2C (integral membrane protein 2C)
- KLF4 (KLF transcription factor 4)
- LGALS3 (galectin 3)
- LOC114669859
- LOC708234
- LOC720054 (heat shock 70 kDa protein 1A)
- LTA (lymphotoxin alpha)
- LTB (lymphotoxin beta)
- LTBR (lymphotoxin beta receptor)
- MAPK7 (mitogen-activated protein kinase 7)
- MCL1 (MCL1 apoptosis regulator, BCL2 family member)
- NOL3 (nucleolar protein 3)
- PAK2 (p21 (RAC1) activated kinase 2)
- PARK7 (Parkinsonism associated deglycase)
- PEA15 (proliferation and apoptosis adaptor protein 15)
- PF4 (platelet factor 4)
- PML (PML nuclear body scaffold)
- PPP2R1B (protein phosphatase 2 scaffold subunit Abeta)
- PSME3 (proteasome activator subunit 3)
- PYCARD (PYD and CARD domain containing)
- RAD51D (RAD51 paralog D)
- RELA (RELA proto-oncogene, NF-kB subunit)
- RFFL (ring finger and FYVE like domain containing E3 ubiquitin protein ligase)
- RIPK1 (receptor interacting serine/threonine kinase 1)
- RNF34 (ring finger protein 34)
- SCG2 (secretogranin II)
- SERPINE1 (serpin family E member 1)
- SFRP1 (secreted frizzled related protein 1)
- SFRP2 (secreted frizzled related protein 2)
- SH3RF1 (SH3 domain containing ring finger 1)
- SIAH2 (siah E3 ubiquitin protein ligase 2)
- SP100 (SP100 nuclear antigen)
- SRC (SRC proto-oncogene, non-receptor tyrosine kinase)
- TERT (telomerase reverse transcriptase)
- TGFBR1 (transforming growth factor beta receptor 1)
- THBS1 (thrombospondin 1)
- TLR4 (toll like receptor 4)
- TLR6 (toll like receptor 6)
- TMBIM1 (transmembrane BAX inhibitor motif containing 1)
- TMC8 (transmembrane channel like 8)
- TNF (tumor necrosis factor)
- TNFAIP3 (TNF alpha induced protein 3)
- TNFRSF12A (TNF receptor superfamily member 12A)
- TNFSF10 (TNF superfamily member 10)
- TNFSF11 (TNF superfamily member 11)
- TNFSF12 (TNF superfamily member 12)
- TNFSF14 (TNF superfamily member 14)
- TNFSF15 (TNF superfamily member 15)
- TRAF2 (TNF receptor associated factor 2)
- UNC5B (unc-5 netrin receptor B)
- WWOX (WW domain containing oxidoreductase)
- ZMYND11 (zinc finger MYND-type containing 11)
